Organism: Homo sapiens
Source: Enrichr library PheWeb 2019
Set type: genes mapped to variants associated with a trait
Resource: http://pheweb.sph.umich.edu/

Genes (18):
- AL445989.1
- CMIP (c-Maf inducing protein)
- COL13A1 (collagen type XIII alpha 1 chain)
- ERBB4 (erb-b2 receptor tyrosine kinase 4)
- FSCB (fibrous sheath CABYR binding protein)
- IQCH (IQ motif containing H)
- LAPTM5 (lysosomal protein transmembrane 5)
- LAT (linker for activation of T cells)
- NEDD4L (NEDD4 like E3 ubiquitin protein ligase)
- NXPH1 (neurexophilin 1)
- PDHA1 (pyruvate dehydrogenase E1 subunit alpha 1)
- PLCG2 (phospholipase C gamma 2)
- QRSL1 (glutaminyl-tRNA amidotransferase subunit QRSL1)
- RBMS3 (RNA binding motif single stranded interacting protein 3)
- RECK (reversion inducing cysteine rich protein with kazal motifs)
- SLC4A3 (solute carrier family 4 member 3)
- TRIML1 (tripartite motif family like 1)
- ZBTB9 (zinc finger and BTB domain containing 9)

Set: Intestinal malabsorption (non-celiac)
